Organism: Mus musculus
Source: Enrichr library MGI Mammalian Phenotype Level 4 2024
Set type: genes associated with a phenotype
Resource: http://www.informatics.jax.org/

Genes (9):
- Arl6 (ADP-ribosylation factor-like 6)
- Cdon (cell adhesion associated, oncogene regulated)
- Enam (enamelin)
- Tbx1 (T-box 1)
- Mmp14 (matrix metallopeptidase 14 (membrane-inserted))
- Nfic (nuclear factor I/C)
- Ptch1 (patched 1)
- Tnn (tenascin N)
- Vax1 (ventral anterior homeobox 1)

Gene set: Abnormal Upper Incisor Morphology MP:0030137
